Relations of Homo sapiens EML4 in MSigDB transcription factor motif sets, through Pathway Commons

EML4 has its expression controlled by GATA1; HAND1; HLF; HNF1A; LEF1; MEF2A; SOX5; SP1; SRF; STAT4; TCF3; TCF4; YY1.